Tubulovillous adenoma
Homo sapiens, miEAA, MNDR precursor

microRNAs (4):
hsa-mir-320b-1, hsa-mir-941-1, hsa-let-7a-2, hsa-mir-320c-1
